# holo-[acyl-carrier-protein] synthase activity

Organism: Candida tropicalis MYA-3404
Source: Gene Ontology annotations
Aspect: molecular function
Evidence codes: IEA electronic annotation

Catalysis of the reaction: CoA + substrate-serine = adenosine 3',5'-bisphosphate + substrate-serine-4'-phosphopantetheine. The transfer of the 4'-phosphopantetheine (Ppant) co-factor from coenzyme A to the hydroxyl side chain of the serine residue of acyl- or peptidyl-carrier protein (ACP or PCP) to convert them from the apo to the holo form.

Genes annotated directly (3):
- FAS2 (trifunctional fatty acid synthase subunit): enables, IEA
- LYS5 (holo-): enables, IEA
- PPT2 (holo-): enables, IEA

Identifier: GO:0008897
Synonyms: 4'-phosphopantetheinyltransferase activity; alpha-aminoadipate reductase phosphopantetheinyl transferase activity; phosphopantetheinyltransferase activity
Parent terms: is a phosphotransferase activity, for other substituted phosphate groups
